GO term: phosphatidylethanolamine binding
Species: Saccharomyces cerevisiae S288C
Database: Gene Ontology annotations
Description: Binding to a phosphatidylethanolamine, a class of glycerophospholipids in which a phosphatidyl group is esterified to the hydroxyl group of ethanolamine.
Identifier: GO:0008429
Parent terms: is a phospholipid binding
Aspect: molecular function
Evidence codes: IBA biological aspect of ancestor; IDA direct assay; IMP mutant phenotype

Genes annotated directly (1):
- ATG8 (ubiquitin-like protein ATG8): enables, IMP PMID:19398890; IBA

Complexes and other annotated entities (1):
- ATG2-ATG18 complex: enables, IDA PMID:23230146
